Organism: Gallus gallus
Source: Gene Ontology annotations
Aspect: biological process
Evidence codes: IEA electronic annotation

Genes annotated directly: involved in, IEA (4):
- SLC1A1 (solute carrier family 1 member 1)
- SLC1A2 (solute carrier family 1 member 2)
- SLC1A3 (solute carrier family 1 member 3)
- TGM2 (transglutaminase 2)

GO term: cellular response to cocaine
Any process that results in a change in state or activity of a cell (in terms of movement, secretion, enzyme production, gene expression, etc.) as a result of a cocaine stimulus. Cocaine is a crystalline alkaloid obtained from the leaves of the coca plant.
Identifier: GO:0071314
Parent terms: is a response to cocaine; is a cellular response to alkaloid; is a cellular response to oxygen-containing compound
